Relations of Homo sapiens SMC4 in MSigDB transcription factor motif sets, through Pathway Commons

SMC4 has its expression controlled by HMGA1; MAZ; NRF1; PAX8; SP1; SREBF1; STAT5A; STAT5B; ZHX2.